Organism: Homo sapiens
Source: Enrichr library ARCHS4 TFs Coexp
Set type: genes whose expression correlates most with the named gene across public RNA-seq samples
Resource: http://amp.pharm.mssm.edu/archs4

Genes (299):
AASDHPPT ABI1 ABITRAM AC007326.1 AC011330.5 AC013410.1 AC016582.2 AC016716.1 ACTR6 ACTR8 AKAP7 AL008723.1 ALG11 ANAPC10 API5 ARF4 ARPC3P2 ASF1A ASXL3 ATG12 BAG4 BBS1 BCHE BOLA2P2 C17orf100
C4orf46 C9orf72 CAB39L CALM2 CASD1 CATSPER2P1 CBX1P1 CBX3P3 CCDC117 CCDC171 CCDC90B CCSAP CDC73 CDH2 CEP15 CETN3 CFL1P5 CH17-13I23.3 CICP12 CNIH1 CNOT10 CNPY4 COPS4 COPS8 CRIPT
CSTF1 CTC-359D24.3 CTC-459F4.6 CTD-2192J16.17 CYP1A2 DAAM1 DCAF17 DDX10P2 DDX5 DET1 DNAJB9 DPY19L2P1 DSCC1 DSEL DSTNP1 E2F6 ENAH EXOSC3 FAM177A1 FAUP2 FBXO45 FNBP1L FNTA GABRA2 GAD1
GAS2L3 GDAP1 GNAT2 GPRASP3 GSKIP GTF2A2 GTF2E1 GTF2H2C_2 GTF3C3 GUSBP1 HACD3 HDAC2 HLA-DRB6 HMGB1P31 HMGN2P40 HMGN4 HNRNPA1P57 HNRNPDL HNRNPH1P3 IFT81 IL1RAPL1 IQCF3 ITFG1 JAKMIP2 KANSL1L
KATNAL2 KLHL7 KLHL9 KRR1 LATS1 LCA5L MB21D2 MED21 METTL14 METTL6 MFSD8 MITD1 MOB4 MPHOSPH6 MRPL50 MRPS27 MRPS31P5 MTERF3 MTMR6 MTSS1 MYO6 MYO9A MYT1L NCBP2 NDUFB6
NFE2L3P1 NPHP3-ACAD11 NPIPB8 NR2E1 NUDCD2 NUDT10 OSTM1 PALS1 PCDHA2 PCDHA4 PCDHA9 PCDHB14 PCDHB2 PCDHGB4 PDK1 PEX11A PEX13 PGAM1P2 PHF3 PHF6 PHYHIPL PID1 PMS1 PNPLA8 POLR2B
POLR3F PPAT PPIL4 PRH1-PRR4 PSPHP1 PTP4A1 QRSL1 RAB2A RAD17 RANBP17 RBM4B RBM7 RBPJ RCHY1 RFPL1 RNLS RO60 RP1-261D10.1 RP11-1084J3.1 RP11-1109M24.14 RP11-111M22.2 RP11-114G11.3 RP11-147I3.1 RP11-172F4.2 RP11-17M15.2
RP11-208G20.2 RP11-211A18.2 RP11-266K4.1 RP11-335E14.1 RP11-345J4.5 RP11-3D23.1 RP11-403B2.10 RP11-420K10.1 RP11-457M11.6 RP11-460E7.8 RP11-471L13.3 RP11-493E3.1 RP11-525E9.1 RP11-561N12.2 RP11-562I5.2 RP11-611O2.3 RP11-638I8.1 RP11-801G16.2 RPGRIP1L RPL18AP7 RPL18P10 RPL23AP49 RPL7L1P10 RPL7P24 RPL9P32
RRAGB RXYLT1 SCRN3 SEMA5B SERPINH1P1 SHLD3 SHOC2 SLC25A32 SLC30A4 SLC30A7 SLC9A6 SMAD9 SMARCAD1 SMIM15 SNTG1 SP4 SRP19 SRP72P1 SRP9 SRSF12 SSBP2 STMP1 STOX2 STXBP3 SUB1
SUGT1 SUGT1P3 SUMO1 SUPT20H TBC1D23 TCEA1 TCEAL7 TCF4 TENT2 THAP6 THSD7B TIMM8A TMC7 TMEM170A TMEM263 TOX3 TRAPPC11 TRDMT1 TSN TTF1 TXLNG TXNL1 UBE2D3 UBE2V2 UBR1
UNC5D UTP3 UTY VAMP7 VCPKMT VMA21 VSTM2A VTA1 XRN1 ZBTB41 ZC3H14 ZCCHC18 ZFP37 ZFP62 ZFP82 ZMYM5 ZNF134 ZNF14 ZNF140 ZNF181 ZNF197 ZNF221 ZNF33B ZNF43 ZNF454
ZNF480 ZNF486 ZNF559-ZNF177 ZNF561 ZNF570 ZNF625 ZNF644 ZNF669 ZNF677 ZNF681 ZNF702P ZNF705A ZNF709 ZNF714 ZNF736P9Y ZNF790 ZNF826P ZNF84 ZNF883 ZNF91 ZPBP ZSCAN1 ZSCAN12 ZSCAN2

Gene set: ZNF682 human tf ARCHS4 coexpression
